retinitis pigmentosa 100
Rattus norvegicus, Alliance of Genome Resources disease annotations

A retinitis pigmentosa characterized by the onset of night blindness in childhood or young adulthood, followed by progressive visual field constriction and that has material basis in compound heterozygous mutation in the TBC1D32 gene on chromosome 6q22.

Identifier: DOID:0061298
Synonyms: RP100; TBC1D32-RELATED DISORDER
Parent terms: is a autosomal recessive disease; is a retinitis pigmentosa
Evidence codes: IEA electronic annotation

Associated genes (1):
- Tbc1d32 (TBC1 domain family, member 32): implicated via orthology, IEA based on TBC1D32 (Hsa)
